Organism: Danio rerio
Source: ZFIN single-gene phenotypes, by affected structure or process
Aspect: molecular function

Genes whose perturbation gives this phenotype (1):
- slc16a6a (solute carrier family 16 member 6a): (decreased process quality) slc16a6a<s951/s951>; gz2Tg; gz4Tg; m1018Tg (WIK) ZDB-PUB-120207-6

Phenotype: monocarboxylic acid transmembrane transporter activity
Enables the transfer of monocarboxylic acids from one side of a membrane to the other. A monocarboxylic acid is an organic acid with one COOH group.
Identifier: GO:0008028
Parent terms: is a carboxylic acid transmembrane transporter activity
